gonadotropin-releasing hormone receptor binding
Canis lupus familiaris, Gene Ontology annotations

Binding to a receptor for gonadotropin-releasing hormone (GnRH), a peptide hormone that is synthesized and released by the hypothalamus and is responsible for the release of follicle-stimulating hormone (FSH) and luteinizing hormone (LH) from the anterior pituitary.

Identifier: GO:0031530
Synonyms: GnRH receptor binding; gonadotrophin-releasing hormone receptor binding
Parent terms: is a peptide hormone receptor binding
Aspect: molecular function
Evidence codes: IBA biological aspect of ancestor; IEA electronic annotation

Genes annotated directly (1):
- GNRH1 (gonadotropin releasing hormone 1): enables, IBA; IEA
